Organism: Macaca mulatta
Source: Gene Ontology annotations
Aspect: cellular component
Evidence codes: IEA electronic annotation

Genes annotated directly (1):
- MLH1 (mutL homolog 1): located in, IEA

GO term: late recombination nodule
An electron dense structure that is associated with meiotic chromosomes in pachytene during meiosis I.
Identifier: GO:0005715
Parent terms: is a recombination nodule
